Organism: Mus musculus
Source: TransmiR v3, ChIP-seq

Level 1: binding at a predicted promoter (1):
- mmu-mir-101c

Transcription factor: Phf7 (PHD finger protein 7)
